Organism: Homo sapiens
Source: Human Protein Atlas

Genes (39):
- ANXA13 (annexin A13)
- ATP2A3 (ATPase sarcoplasmic/endoplasmic reticulum Ca2+ transporting 3)
- AVIL (advillin)
- BIK (BCL2 interacting killer)
- CHAT (choline O-acetyltransferase)
- CHDH (choline dehydrogenase)
- COL27A1 (collagen type XXVII alpha 1 chain)
- COMMD7 (COMM domain containing 7)
- CYB5R5 (cytochrome b5 reductase 5 (putative))
- ENSG00000257767
- ENSG00000261832
- ENSG00000284776
- EPM2A (EPM2A glucan phosphatase, laforin)
- FGFR4 (fibroblast growth factor receptor 4)
- GPHRA (golgi pH regulator A)
- HMGB1P1 (high mobility group box 1 pseudogene 1)
- HMX3 (H6 family homeobox 3)
- HOXA1 (homeobox A1)
- HOXB9 (homeobox B9)
- HTR3C (5-hydroxytryptamine receptor 3C)
- HTR3E (5-hydroxytryptamine receptor 3E)
- IL17RB (interleukin 17 receptor B)
- IRAG2 (inositol 1,4,5-triphosphate receptor associated 2)
- ITPRID1 (ITPR interacting domain containing 1)
- MGAM2 (maltase-glucoamylase 2 (putative))
- NCMAP (non-compact myelin associated protein)
- NOTCH2NLA (notch 2 N-terminal like A)
- OR14A16 (olfactory receptor family 14 subfamily A member 16)
- POU2AF2 (POU class 2 homeobox associating factor 2)
- POU2F3 (POU class 2 homeobox 3)
- RASSF6 (Ras association domain family member 6)
- SH2D6 (SH2 domain containing 6)
- SH2D7 (SH2 domain containing 7)
- TEX261 (testis expressed 261)
- TLR9 (toll like receptor 9)
- TRPM5 (transient receptor potential cation channel subfamily M member 5)
- ZNF205 (zinc finger protein 205)
- ZNF572 (zinc finger protein 572)
- ZNF837 (zinc finger protein 837)

Gene class: Single cell expression cluster 95: Tuft cells - Chemosensory signaling
